GO term: Cys-tRNA(Pro) deacylase activity
Species: Schizosaccharomyces pombe
Database: Gene Ontology annotations
Description: Catalysis of the reaction: L-cysteinyl-tRNA(Pro) + H2O = tRNA(Pro) + L-cysteine + H+.
Identifier: GO:0043907
Synonyms: Cys-tRNA(Pro) deacetylase activity; Cys-tRNAPro hydrolase activity
Parent terms: is a aminoacyl-tRNA deacylase activity
Aspect: molecular function
Evidence codes: ISM sequence model

Genes annotated directly (1):
- prs1 (proline--tRNA (Pro) ligase Prs1): enables, ISM
